Gene set: Agenesis
Species: Homo sapiens
Database: Harmonizome dataset DisGeNET Gene-Disease Associations
Link: https://www.disgenet.org/browser/0/1/0/C1261251
Set type: disease
Association: gene-disease associations curated from genetic association studies
Measurement: genetic association by data aggregation from genome-wide association and other genetic association studies

Genes (702):
TTF1, FOS, GAS1, BRCA1, TMEM237, MYBL1, EOMES, OTOP1, RSPO2, FOSB, IL13, SFN, HNRNPU, AFF3, CWF19L1, EFNB1, ETV6, SORD, KCNJ11, ASPM, L1CAM, FRMD4A, OFD1, LILRB1, ARSA,
FSHR, POMGNT2, SHANK3, PDHX, PA2G4, IFNB1, EIF4E, SMARCA1, TFAP2C, SPG11, RTTN, DDX59, BBC3, ARID1B, TICRR, SMAD4, CKAP4, NSUN5, AXIN1, BCL9, MAML2, POTEM, KIAA0753, CCNB1, TGIF1,
FAT4, MMP13, PTCH1, KIF7, AQP3, NOTCH1, COL17A1, ALX1, ACTG1, JUND, RASSF1, GDF11, CDON, ACTBL2, NHERF2, ENOPH1, PTGS2, CD36, NAGLU, TFAP2B, EOGT, GLI2, CYP2U1, PAX1, LIN28A,
FOXG1, B9D1, PMAIP1, BCL2, FGFR2, EHMT1, CELSR1, FOXN1, MARCKS, KDM4A, HCN2, MTOR, TGFA, CSF3, IGBP1, RPE65, ZNF148, CEP152, HDC, ZEB1, SRC, AIFM1, MRAP2, TGFB1, IGF2,
PRKACA, PIK3CD, RSPH1, PRKAA2, MEF2C, TIMM8A, PHC1, BCL11B, RAD51, LARGE1, FGFR1, SLC25A19, TCF21, KIF14, RFX6, BARD1, PIGN, KIF15, GREM2, CRH, CDCA8, BDNF, CDK2, ANOS1, SOX2,
REV3L, ERBB2, EDARADD, VEGFA, ARNT2, MAT2B, MSX2, HSPA9, FABP7, CDKN2A, GATA4, INHA, KIF4A, GCK, HLA-G, DICER1, CCNO, SUFU, MFN2, IL6, ZIC1, PSMD9, DISP1, NECTIN1, SLC26A4,
HOXD13, PIK3CB, PROK2, HSD17B4, NDUFB11, CORO7, CTNNB1, BHLHA9, TMED7, PCNA, PELP1, SETD2, EVC2, PYCR2, ERCC6, DCTN6, CPT2, ADAMTS2, ALX4, SPP1, CD34, ANKLE2, CYP2C19, NDRG2, EPG5,
AZIN2, JUNB, MAD2L1BP, FIG4, ZIC2, PTK7, ACACA, HRH3, FKRP, ABCD1, AGT, JUN, CYP2B6, SCAF11, BUB1B, SST, INPP5E, BRCA2, NSD2, RPS6KB1, TUBA1A, AKT3, CGA, EGF, AMPD2,
AUTS2, GJC2, ABAT, SKP2, IL2, DKK3, FAM20A, ATRX, CTTN, CXCR4, LHX4, POMK, MED27, TLR4, MECOM, GFI1, RAB3GAP2, ALPL, WNT4, SGTA, IRF6, ACACB, ELAVL2, PRRX1, PORCN,
MAB21L1, FOLH1, DDX23, BCL2A1, GLI3, STK11, SLC2A1, MET, BCL10, WNT1, SIN3A, NDRG4, NFIA, FOXE1, DAPK1, NDE1, CASP3, STAR, HCCS, HMSD, PPP2R3C, GADL1, PAK3, HIF1A, RAB7A,
IGF1R, CEP41, LHX9, CSRP3, FH, DOCK6, MC2R, GALT, TCL1A, CEP120, FGF3, NFIB, DAB1, HNF1B, PROM1, CEP135, SOAT1, MKS1, KDF1, COL5A1, IGF1, NELFA, DVL2, MED12, RPGRIP1L,
ZGLP1, RARRES2, GFAP, FOXO3, TAF13, PROKR2, CIT, SDHB, FSCN1, FLI1, CTBS, NEFL, UVRAG, MAPK14, ARX, EPCAM, LRP2, LHCGR, CHDH, BIRC7, NFIX, PRKAA1, PDHA1, BECN1, EARS2,
ACKR3, NPHP1, ARMC5, PLAG1, VIM, GPC4, TP53, SBSN, KRAS, GATA6, RECQL4, SRP72, DISC1, PTDSS1, NCAPD3, ACTG2, CPAP, FOXM1, CCND1, TMED7-TICAM2, ZNRF3, HESX1, FN1, TMEM67, DLX3,
PPM1D, PTTG1, TMLHE, CYP11B1, EIF4A3, EPHB2, APOBEC3B, MYB, PIK3CG, PRKAR1A, CDA, CDK6, ZNF160, TXNRD3, FGF8, MMP1, SARDH, DHCR24, LY96, MEN1, ADAT3, SESN2, KDM6A, EDAR, MBTPS2,
MAPK8, COX7B, LHX1, CD44, PDCD1LG2, RASGRF1, HSPD1, MSX1, NR5A1, TWIST1, RET, PHOX2B, RMDN1, PHGDH, PRPF31, SDS, TBX22, SCN7A, WNT3, CYP26A1, MRPS16, NODAL, SMARCA2, LETM1, VAV2,
SIX1, XIAP, MT-CO2, PITX2, KIF1B, PDX1, SPECC1L, PIGA, RAB3GAP1, NIPBL, SIX3, MYC, POLR3A, ERCC1, TUBB3, PINK1, DYNC2I2, CSF1R, ESRRA, DYNC2I1, NNT, GPC3, FOXC1, CENPF, PIK3CA,
LRP6, POMGNT1, MUC1, NBAS, FCGR1A, OTX2, RUNX2, AHI1, AQP1, SFPQ, ARHGAP31, DAG1, RUNX3, FOXH1, CDK5, LEF1, CD274, BNIP3, PEG3, DCX, DNAH8, CDH1, RMDN3, RXYLT1, FOXE3,
FOXI3, FHL5, SLC25A1, SIRT6, LAMA3, MMP20, EP300, ALCAM, ZSWIM6, SOX3, SALL1, MMP9, MDM2, GMPPB, ITGAV, EIF4EBP1, GLYAT, CTLA4, CRTAP, PRKAB1, EZH2, POU1F1, RPS19, TOP2A, TP63,
ACADVL, MED25, NOS2, DKK1, COPB2, LONP1, S100A1, IKBKG, EMX2, KIT, PRKD1, HOXA6, C12orf57, WDR35, SKI, AKT1, PBX1, PGR, CTCF, STMN1, NCOA1, CDH2, GCG, CXCL8, BIRC3,
CRIPTO, FOXO1, CEL, EYA1, CYP17A1, MID1, TUBB2B, E2F1, DIS3L2, SYP, PYCR1, POMC, TSC1, HINT1, CDK5RAP2, SHH, PTPRC, ANTXR1, FKTN, EGFR, RFX3, GLP1R, ATM, PCSK9, DECR1,
CDKN1B, KMT2A, POMT1, B3GAT1, PIEZO2, NEUROG3, TBX1, SOX4, SPOCK1, DIABLO, KNL1, MMP2, PAFAH1B1, RMDN2, PAX9, CDKN1C, TGFB3, KREMEN1, TBC1D9, MPZ, FGFR3, GAA, PCLAF, MUTYH, SPN,
KCTD11, DACT1, ASXL1, ESR1, OXTR, CAD, PBK, MAPK1, SASS6, MYO6, RTN4R, GEMIN2, BIRC2, ALX3, PIM1, TRAPPC12, MSH2, PCYT1B, VCAN, ZEB2, GABRD, MSC, MFSD2A, CDK10, WNT7A,
ID1, BMP4, TYMS, GSTP1, MELK, COL4A1, DYNC2H1, PPARG, AMER1, EML1, NUMA1, COTL1, B3GLCT, ABCB1, PTF1A, S100B, GDF1, B3GALNT2, TRPV4, NOS1, CYP11A1, OBP2A, SPEN, FLT3LG, CEP63,
ASIC2, SYBU, ZNRD2, CHD7, CFTR, RERE, HYLS1, ZNF22, CITED2, CP, SIX6, MRC1, ADNP, KRT15, GLDC, MINDY4, RRM1, GPX4, SERPINA3, ALDH18A1, AMT, AXIN2, IFT80, PECAM1, CNOT1,
WNT5A, KCNAB2, SLC40A1, TICAM2, SMOC1, CYP19A1, DIRAS3, PGAP1, PDE11A, STIL, BCL11A, HGF, SMO, FZD3, GARS1, SPHK1, KIF22, DCHS1, POMT2, HIBCH, WNT10B, SLC12A6, WDR62, DCC, HSP90AA1,
COL1A2, GUSB, BMP2, FGF10, EN1, NR4A3, DCUN1D1, APC, CREBBP, IFNG, IFI27, DDT, CRPPA, EDA, NAGA, SMUG1, GTPBP2, PRICKLE1, PAX8, SALL4, BMS1, MGMT, RRM2, SULT2A1, VAX1,
ZNF462, FANCI, BORCS5, DNAL4, MCAM, TWIST2, TNF, PRDM16, VEGFC, TERT, ADK, UBC, FATE1, GRIN2B, SOS1, JAG1, NR3C1, ACTB, GCSH, VAC14, ACOT7, TRAPPC14, NTN1, ALOX15B, ZBTB18,
KAT6B, GHSR, CALML3, SKA1, DLL1, ULK4, NKX2-1, IL10, SOX10, PROP1, CDK1, SLC12A7, PTEN, SF1, STAT3, NARS2, GNAS, TUBA8, KCNN3, IGF2R, B3GNT1, CD14, DGKZ, MMRN1, WNT10A,
FLVCR2, MCPH1
